Organism: Rattus norvegicus
Source: Gene Ontology annotations
Aspect: biological process
Evidence codes: ISO sequence orthology

Genes annotated directly (1):
- Fgl2 (fibrinogen-like 2): acts upstream of or within, ISO

GO term: negative regulation of macrophage antigen processing and presentation
Any process that stops, prevents, or reduces the frequency, rate, or extent of macrophage antigen processing and presentation.
Identifier: GO:0002617
Synonyms: down regulation of macrophage antigen processing and presentation; down-regulation of macrophage antigen processing and presentation; downregulation of macrophage antigen processing and presentation
Parent terms: is a negative regulation of antigen processing and presentation; is a regulation of macrophage antigen processing and presentation
Regulates: negatively regulates macrophage antigen processing and presentation
